Therapeutic Target Database, literature-reported target

Drugs by highest clinical status
Investigative: PMID20471253C32 (inhibitor)

Function: Crucial regulator of intestinal secretion and bone growth (By similarity). Phosphorylates and activates CFTR on the plasma membrane. Plays a key role in intestinal secretion by regulating cGMP-dependent translocation of CFTR in jejunum (By similarity). Acts downstream of NMDAR to activate the plasma membrane accumulation of GRIA1/GLUR1 in synapse and increase synaptic plasticity. Phosphorylates GRIA1/GLUR1 at Ser-863 (By similarity). Acts as regulator of gene expression and activator of the extracellular signal-regulated kinases MAPK3/ERK1 and MAPK1/ERK2 in mechanically stimulated osteoblasts. Under fluid shear stress, mediates ERK activation and subsequent induction of FOS, FOSL1/FRA1, FOSL2/FRA2 and FOSB that play a key role in the osteoblast anabolic response to mechanical stimulation (By similarity).
EC number: EC 2.7.11.12
Synonyms: cGMP-dependent protein kinase II; cGMP-dependent protein kinase 2; cGKII; cGK2; cGK 2; PRKGR2
Gene: PRKG2
Target: Protein kinase G2 (PRKG2)
